Disease: Thrombocytopenia 8
Species: Rattus norvegicus
Database: Rat Genome Database disease ontology annotations
Description: An autosomal dominant syndromic disorder characterized by early-childhood onset of chronic thrombocytopenia with anisotropy and immature enlarged platelets, usually without spontaneous bleeding episodes. Affected individuals have dysmorphic facial features and variable developmental delay with speech delay and mildly impaired intellectual development (Latham et al., 2018). Caused by heterozygous mutation in the ACTB gene on chromosome 7p22.
Identifier: DOID:9008767
Synonyms: ACTB-associated syndromic thrombocytopenia; ACTB-AST; THC8; Thrombocytopenia 8, with dysmorphic features and developmental delay; Thrombocytopenia, autosomal dominant, 8
Parent terms: is a thrombocytopenia; is a Facies; is a Developmental Disease
Evidence codes: ISO sequence orthology

Genes annotated directly (1):
- Actb (actin, beta): ISO from OMIM; ISO from ClinVar PMID:10411937
